# Carbonic acid

Organism: Homo sapiens
Source: Harmonizome dataset HMDB Metabolites of Enzymes
Set type: metabolite
Association: protein-metabolite associations by manual literature curation
Measurement: association by literature curation

A chalcocarbonic acid that has formula CH2O3. (Chemical Entities of Biological Interest Ontology, CHEBI_28976)

Genes (22):
- CA7 (carbonic anhydrase 7)
- CA3 (carbonic anhydrase 3)
- CA13 (carbonic anhydrase 13)
- ACACA (acetyl-CoA carboxylase alpha)
- PC (pyruvate carboxylase)
- CA6 (carbonic anhydrase 6)
- CA5B (carbonic anhydrase 5B)
- CAD (carbamoyl-phosphate synthetase 2, aspartate transcarbamylase, and dihydroorotase)
- CA9 (carbonic anhydrase 9)
- PCCA (propionyl-CoA carboxylase subunit alpha)
- CA8 (carbonic anhydrase 8 (inactive))
- PCCB (propionyl-CoA carboxylase subunit beta)
- ALDH6A1 (aldehyde dehydrogenase 6 family member A1)
- ACACB (acetyl-CoA carboxylase beta)
- MCCC1 (methylcrotonyl-CoA carboxylase subunit 1)
- CA4 (carbonic anhydrase 4)
- CA12 (carbonic anhydrase 12)
- CA2 (carbonic anhydrase 2)
- CA1 (carbonic anhydrase 1)
- CA14 (carbonic anhydrase 14)
- MCCC2 (methylcrotonyl-CoA carboxylase subunit 2)
- CA5A (carbonic anhydrase 5A)

Link: http://www.hmdb.ca/metabolites/HMDB03538
